Schaffer collateral - CA1 synapse
Homo sapiens, miEAA, miRPathDB GO Cellular component mature

microRNAs (2):
hsa-miR-6818-5p, hsa-miR-744-5p
